ETV6 (ETS variant transcription factor 6)
Homo sapiens, ChEA3 tissue library, breast

Content: genes co-expressed with the factor in samples of this tissue

Co-expressed genes (300):
NFIB, NFIX, TCF7L2, ZNF521, GABRP, SORBS2, SOX10, KMT2E, MAML2, SOX9, SMARCA2, PLEKHG1, VANGL2, NOL4L, MTRNR2L6, NDRG2, PRRC2C, SFT2D2, SRRM1, BRD10, TTLL4, ROPN1, LRP6, CYB5R2, CREB3L2,
NCK2, AUTS2, PADI2, CXCL16, TCF7L1, L3MBTL4, ZNF292, SESTD1, KIT, AFDN, TRIM2, GLIPR2, MFGE8, BHLHE41, C1RL, MLXIP, IRF2BP2, C1orf198, ANKRD36B, LPP, CEACAM1, GATAD2B, ZMIZ2, BRD4, ZNF827,
TULP4, NCOA7, ATN1, PRDM2, PPP1R9A, WNK1, DTNB, TLR1, ZBTB20, ATF7IP, COL27A1, ARHGEF9, ANKRD36C, BCL11A, CYP7B1, HGSNAT, RP11-1113L8.6, HIVEP1, CASP2, MTRNR2L8, TULP3, MEX3A, SYNM, FDCSP, WNK2,
PROM1, SH3BP2, ZSWIM4, WWTR1, RCAN3, HAPLN3, MTUS1, FOXJ2, KIAA1217, FOXC1, KAZN, KDM5A, CCNI, NRP2, TPTEP1, TTC22, FXYD6, PRKX, OFD1, PNISR, TMEM63A, SPEN, TET1, ITGA9, ZFP36L1,
HORMAD1, AKAP13, ZNF384, ITPR2, ST8SIA1, DENND2B, PHF21A, SAMD4B, LY75, EFNA5, NTRK2, RPL37P3, RP11-416L21.2, CCL28, NFAT5, GPRC5B, ARHGAP21, ATXN7L1, ZNF462, CLMN, NCOA1, COBL, INO80D, RPL10L, RNPC3,
RP11-759L5.2, LRRN1, ZNF469, ARID1B, RP4-803A2.1, CRYAB, FZD1, IL34, RP11-427P5.2, SLC28A3, ANKRD17, FARP1, MTRNR2L10, AC090960.1, DLGAP1, PCMTD1, HOOK3, DCHS2, PHACTR4, ITGB8, EPHB3, CFLAR, SCAF4, LRRCC1, HSPA8P14,
PDE4B, RGMA, EP300, NKTR, PPP1R12B, TFCP2L1, GUCY1A1, MBNL2, FZD7, RASAL2, PRELP, IFNAR2, MUC5B, KMT2A, TCF20, RNF38, FCF1P7, CNTLN, MMP7, ACTG1P21, ZNF608, RPL29P24, ITSN2, BICD1, PLA2R1,
DMD, IRX1, KIAA1671, FBXO32, NPIPB5, PELI1, PRICKLE1, RP11-157L3.6, PHC1, ST6GALNAC5, ROPN1B, CCDC91, OSBPL1A, SRSF11, RUNX1, TBC1D4, ERC1, LPIN1, RASD2, CYYR1, ASH1L, GCNT2, BAZ2B, UBN2, ZNF532,
LEMD1, RP11-112L18.1, CDK2AP1, ERP27, IL12RB2, TARBP1, ANKRD36, WASF2, SACK1F, TAPBP, GRHL1, MRAS, CCSER2, XAF1, MEF2C, DLX5, SZT2, ZNF518B, RNF24, MED12, CELF2, PLEKHS1, ANKRD11, NCOA6, ZC3H6,
SSPN, RP11-138C24.2, OR8S21P, IL27RA, NDUFA5P2, ARL9, USF3, MT-ND4L, ATF7, SMO, BAHCC1, ARHGEF6, FCF1P4, SAV1, EHF, UPF3A, FNDC3B, AC003989.3, MIA, UBAP2, TRIM47, SPDYE16, NHSL1, SLC5A1, MTRNR2L13,
SMARCC1, GCC2, SLC34A2, MGAM2, PLEKHB1, RAPGEF5, CDH19, TRIM14, CLIP1, MEF2A, ITPKB, BOD1L1, CHD2, RP11-76H14.5, FOXP4, GAPDHP46, FAHD2A, SOX4, FAHD2CP, RAB11B, RBPMS, ANKRD10, IRF2, GPATCH8, TNRC6B,
KRT23, CDC42EP1, PPARD, JMJD1C, AHDC1, ZNF358, AKAP9, MYLK, CLSTN3, TYMP, SERTAD2, RCN1P2, CX3CL1, KALRN, BARX2, NPIPB3, CREBBP, ARID4B, RP11-368J22.2, SCMH1, ATP6V1B1, KCNC4, ATP5F1BP1, SPDYE2, NPIPB4
